Organism: Homo sapiens
Source: Harmonizome dataset Allen Brain Atlas Adult Human Brain Tissue Gene Expression Profiles
Set type: tissue
Association: gene-tissue associations by differential expression of gene across tissues
Measurement: gene expression by microarray

High expression (44):
- RANBP2 (RAN binding protein 2)
- TEX29 (testis expressed 29)
- ADAM32 (ADAM metallopeptidase domain 32)
- METTL21C (methyltransferase 21C, AARS1 lysine)
- NEDD9 (neural precursor cell expressed, developmentally down-regulated 9)
- MFGE8 (milk fat globule EGF and factor V/VIII domain containing)
- NOX4 (NADPH oxidase 4)
- RTKN2 (rhotekin 2)
- FBXO33 (F-box protein 33)
- XKR9 (XK related 9)
- MCF2L2 (MCF.2 cell line derived transforming sequence-like 2)
- KRR1 (KRR1 small subunit processome component)
- LOC100133150 (uncharacterized LOC100133150)
- DHX33 (DEAH-box helicase 33)
- RMDN2 (regulator of microtubule dynamics 2)
- STEAP2 (STEAP2 metalloreductase)
- RCVRN (recoverin)
- SLC39A14 (solute carrier family 39 member 14)
- DUXAP10 (double homeobox A pseudogene 10)
- SYMPK (symplekin scaffold protein)
- GCC2 (GRIP and coiled-coil domain containing 2)
- SPAG16 (sperm associated antigen 16)
- TDO2 (tryptophan 2,3-dioxygenase)
- COX7A1 (cytochrome c oxidase subunit 7A1)
- HACE1 (HECT domain and ankyrin repeat containing E3 ubiquitin protein ligase 1)
- S100A8 (S100 calcium binding protein A8)
- PTH2R (parathyroid hormone 2 receptor)
- PNLDC1 (PARN like ribonuclease domain containing exonuclease 1)
- TAF4B (TATA-box binding protein associated factor 4b)
- LIN28B (lin-28 RNA binding posttranscriptional regulator B)
- RAP2A (RAP2A, member of RAS oncogene family)
- SEC16B (SEC16 homolog B, endoplasmic reticulum export factor)
- CAPS2 (calcyphosine 2)
- FES (FES proto-oncogene, tyrosine kinase)
- PTGS1 (prostaglandin-endoperoxide synthase 1)
- GOT1L1 (glutamic-oxaloacetic transaminase 1 like 1)
- DMRT3 (doublesex and mab-3 related transcription factor 3)
- DPP4 (dipeptidyl peptidase 4)
- TDRD1 (tudor domain containing 1)
- EIF4E1B (eukaryotic translation initiation factor 4E family member 1B)
- STX19 (syntaxin 19)
- PRB2 (proline rich protein BstNI subfamily 2)
- CHAF1A (chromatin assembly factor 1 subunit A)
- ASGR2 (asialoglycoprotein receptor 2)

Low expression (176):
OR8U9, CTF1, OR4X2, ECHDC3, CGAS, GAPDHS, LY6G6C, OR3A3, CRB3, NXPH4, UGT2B10, SH2D6, ANKRD33, LINC02076, SSTR5, LINC02901, GH2, AMIGO3, DCST2, SLC5A10, ZAR1L, ADGRD2, TCL1A, F2R, KRTAP19-1,
POLR1HASP, FOXC2, RBAKDN, AGAP2-AS1, ETV2, LOC100129478, MYO1A, CLDN7, BIN3-IT1, SOX30, TMEM52, PRSS21, PMFBP1, HCK, MYEOV, ICAM4, SLA, MAS1L, MOCOS, CLEC10A, NCCRP1, TNFSF14, TTC22, RUSC1-AS1, TSPY1,
HOXB4, KIR3DL1, H2AC6, ASIC3, ACOT12, DKKL1, TMPRSS7, PRR21, TTR, MUC5AC, MIR1-1HG, TYMP, GALR3, UCMA, HCAR2, C1orf226, FAM131C, SLC6A18, OPN1LW, CLDN6, SLC16A8, SLC22A12, ACSM2B, NLRP1, MUC3B,
DERL3, RLN3, SIGMAR1, OR5H1, ABI3, ESPNL, ZNF677, PTH2, ZDHHC12, MARCO, TJP3, NR0B2, KRTAP10-2, HOXC11, KCNMB1, MBD3L3, OR2V2, FUT7, KDELR1, LINC01144, SERPINF2, NUTM2F, FCER2, LYZL6, DAND5,
ZMIZ1, PRSS8, KRTAP19-7, P2RX2, MED14, SPMIP8, RBM38, CEACAM16, PRPH, HOXA11, PHETA1, PCDHB19P, KRT32, PGK2, IL12RB1, LY6G5C, CCDC185, PIMREG, ALOX15B, ASF1B, LPAR5, CIDEB, HOXC12, TSGA10IP, TRIP13,
PTCRA, PAK4, ELOA3P, C1orf210, XRCC3, OR2T1, SIX5, RTP5, PRDM13, ARHGAP4, OPN1SW, EMILIN1, KLHDC7A, TNP2, CLIC6, OOEP, WASH7P, CGB2, MUC6, TRIM27, CD3D, TGIF2LY, WFS1, PSMB11, GZMB,
BTBD19, SLC5A2, FBXL21P, USP27X-DT, LMCD1, SCGB3A2, MAP3K19, SMAGP, SLC13A4, KCNJ5, CACFD1, COX6A2, AQP10, NCR1, SLC17A9, GPRC5D, LYPD2, HOXD11, UBD, SMIM30, TAC4, OR1F2P, OR10H1, PTGER2, PROX2,
PRSS53

Gene list: superior parietal lobule, left, inferior bank of gyrus
